GO term: interleukin-13 receptor binding
Species: Sus scrofa
Database: Gene Ontology annotations
Description: Binding to an interleukin-13 receptor.
Identifier: GO:0005144
Parent terms: is a cytokine receptor binding
Aspect: molecular function
Evidence codes: IBA biological aspect of ancestor

Genes annotated directly (1):
- IL13 (interleukin 13): enables, IBA
